Organism: Homo sapiens
Source: ChEA3 tissue library, pancreas
Content: genes co-expressed with the factor in samples of this tissue

Co-expressed genes (300):
RAPGEF3 SSH3 HDAC7 MED15 NUMA1 PRR12 RNF31 C15orf62 MYO18A GRK2 INPPL1 CCDC120 ARAP3 LAMA5 ATF6B ARHGAP27 DTX2 UNC13D ATXN2L PACS2 MTA1 ATN1 SBF1 RFNG TRIOBP
TOP3B PLEKHA7 ADAM15 CACNB3 SH3BP2 RP11-274B21.4 MED24 POLM PLXNB2 SAMD10 LPCAT4 EHMT2 RHBDF1 RARG INF2 MNT MT-ND4 PLEKHG5 TMEM94 DENND4B CARD10 ZNF341 EML3 RHBDF2 PABPC1L
THBS3 PPIL2 LIMK1 ARHGEF2 XRCC3 GDPD5 PCED1A BICRA CAPN10 HGS GGA3 ZMIZ2 MPRIP FLYWCH1 RBCK1 TMEM198B KMT2B PLEK2 MED25 TEAD3 PTK6 ACSF2 STAT6 RECQL5 DIP2A
ATG2A TMC6 CLK2 AGER ZNF335 RTEL1-TNFRSF6B PRKD2 ALDH3B1 CRAMP1 ADAM8 ZNF512B RFX1 NYNRIN C1QTNF6 HDAC10 NDOR1 PLEKHH3 PIGQ AGAP3 AKT1 TNK2 ITPR3 PML MOGS FCHSD1
JMJD7-PLA2G4B PHF12 OGFR ATG4B TBC1D10B RARA NPEPL1 UCKL1 BTBD2 DOCK6 SCNN1A ARFGAP1 SMARCC2 LRRC14 PRSS22 LRCH4 DGKQ ALDH16A1 ARHGAP33 LIME1 WDR24 MYO19 TSC2 SLC45A3 NCOR2
RAB43 SYMPK ANAPC2 FZR1 LMBR1L PLXNA3 FBRS TMEM44 ARFRP1 SH2D3A STK36 BRF1 TRABD DGKA SLC26A1 ARHGAP39 FAAP100 TRIP10 ZNF282 PLCD3 TRAF4 RP11-274B21.3 DDX11 MAP3K11 WBP1
TEPSIN CNOT12 CICP14 FBXL19 BRAT1 SRRM2 MOV10 SLC2A4RG EPS8L2 NCKAP5L TNS4 GPR153 SIX5 XYLT2 NRBP2 ZDHHC8 PITPNM1 FAM193B EME2 RP11-274B21.2 AP2A1 IFNE PHLDB1 SLC75A1 PLCB3
LZTS2 PI4KAP2 MROH6 UNC93B1 PCGF2 RP11-579D7.8 MAU2 SF3A2 INPP5E ACTMAP CNOT3 YJEFN3 OBSCN DMWD CEP170B PROSER3 STING1 GRB7 DENND3 SH2B1 SLC29A2 MAPK8IP3 CAPN1 SIPA1 PFKL
MIER2 RGL2 RAI1 LRFN4 REXO1 NR1H3 TMPRSS4 FAM111A LGALS3BP CARD11 CAPN15 TEKTIP1 MLLT6 PYROXD2 WDR90 WDR27 CASKIN2 CCDC9B DUS1L PLD2 AP1G2 TMEM259 INTS11 TNRC18 HLA-K
TPCN1 SIN3B TTC31 ZGPAT STYK1 TTC7A SKIC2 PROB1 TMEM184B RHOT2 RP4-583P15.15 AIFM3 MEAK7 ARHGEF16 TRMT2A POLRMT CIC TNFRSF25 NUP62 MARK2 AC093838.4 TRIM11 CLCN7 TUBGCP6 SEMA4C
ZNF219 DTX4 HSPG2 CLCF1 TMUB2 CTBP1 ABCC10 CTDSP1 INTS3 ABCD4 RNPEPL1 LMF2 ITGA3 MT-CO1 ADAMTS13 PLEKHM1P1 ARHGEF17 MGRN1 OTUD5 ZNF444 C1orf159 TCIRG1 DVL3 DPP9 RP11-22B23.1
DENND6B STK25 STRN4 HCG4B RP11-927P21.4 RP11-291L22.9 RP13-104F24.1 ACBD4 TONSL ESRP2 GJB4 DHX34 SPATA20 HSF1 SRC KAT2A AHSA2P LZTR1 CDK3 ARHGAP32 PKD1P6 SBNO2 EFNB1 NAPRT EVPL

Transcription factor: SOX13 (SRY-box transcription factor 13)
